Transcription factor: CDC5L (cell division cycle 5 like)
Species: Homo sapiens
Database: ChEA3 tissue library, prostate
Content: genes co-expressed with the factor in samples of this tissue

Co-expressed genes (300):
TMEM107, NOP58, NOP56, RBMX, BLTP3A, RABGGTB, SCAND3, DKC1, GOLGA6L17P, HES7, SNHG32, TAF1D, UBAP2, RP11-249L21.4, GNL3, RP11-514O12.4, RP11-701H24.9, CLIC4P1, SHLD2P3, FCGR2A, TRO, RPL7P9, ABHD13, PNLIP, EIF4A2,
RP11-345J4.3, CTC1, CTD-3148I10.9, SERBP1P1, JKAMP, HINT3, CSKMT, NPM1P14, RPL23A, PIGY, C19orf48P, SETP5, ZNF322P1, CCAR1, PKDREJ, CPA1, RP11-864N7.2, NDUFS7, FSD2, AC009065.1, RP4-575N6.2, RP11-490H24.5, VSIG4, UST, RSBN1L,
RPL21, MAGED4, CCNL1, INTS6P1, RP1-99E18.2, RP11-553P9.1, ZNF75A, TENT5D, HSPA8P18, RPL17-C18orf32, RP11-729L2.2, GDI2P1, KLF15, ZNF807P, GNAQP1, RPL6P27, AC020983.5, CDC42P2, XXBAC-B33L19.15, SDR42E1P5, RP5-828K20.1, PMS2P4, IGKV1D-42, SPMAP2L, RP11-49K24.6,
ANAPC1P1, COX20P1, NEK8, WAS, NMRK2, CD177P1, FEM1B, RP11-1217F2.9, RP11-1012A1.4, YWHAZP3, POM121L14P, C8orf44-SGK3, MLC1, RP11-305B6.1, RP1-102E24.1, CCDC134, TRIM35, CTRB2, COX7C, SPDYE22P, PDGFRL, RANBP1, IGBP1P4, CEP97, CHEK2,
RP4-814D15.1, GNPTAB, MYO1A, RPL12P17, ZNF853, PAICSP4, RSL24D1P1, MTND6P2, PNRC2P1, AQP4, ZNF99, RHOQP2, RP11-302B13.5, AC097533.1, RPL21P12, AC009487.6, U91328.2, EIF1AXP2, CH507-42P11.1, ZNF736P8Y, RPL37P2, RP11-1099M24.7, RP11-385M4.3, TUBBP2, GNGT2,
MTMR8, RP11-47F1.1, TCAF1P1, TPMTP1, KRT18P64, IL6STP1, RPL7AP14, CFAP73, KRT18P62, SLC25A52, FTH1P21, RP11-1094M14.7, PPIL4, RPL36A-HNRNPH2, ABC13-47656900H15.1, ZNRF2P1, YAE1, ELL2P1, RP11-632C17__A.1, DUXA, RP11-134F2.8, RETN, RPS10-NUDT3, RP11-386M24.4, CYP4F22,
SH3BGR, C10orf62, TMED10P1, NEDD8-MDP1, SBNO1, RP11-270C12.3, AL358113.1, AL049829.1, RP11-403B2.3, RPL14P1, RP11-529P9.1, NPM1P27, FTLP3, ZNF638, AC115617.2, RP11-111F16.2, RWDD4P1, UPRT, EXD1, RP11-545A16.3, MTND4LP30, TOPORS, RP11-438J1.1, RP11-462L8.2, KRR1,
AC009302.2, RP11-157G21.2, CALCA, DBR1, NPIPA5, RPL3P7, EEF1A1P19, RSL1D1, STEEP1, TIMM21, KLHL2, TLR7, ENO1P4, TMC5, RPL12P1, RP5-875O13.7, ZC3HAV1, RP11-570P14.1, CTC-441N14.4, AC037459.4, ZBTB41, RP1-4G17.5, CD300LF, RP11-20I23.3, TCEA1P2,
CTD-2192J16.24, CEP162, PPP1R42, MTCO1P22, MYADML, ZBTB14, PHKA1P1, AP5B1, ATP5MK, TOPBP1, ZNF92, TBCC, H3C12, RP11-561N12.2, SETD3, ZNF681, APPL1, RPL13AP25, THAP5, LRRCC1, KLHL11, GALK2, POLR1F, RP11-340I6.6, PPP1R16B,
PUS3, CRNKL1, RP11-927P21.7, SMU1, NUP107, CUL3, RLIMP2, ERLN, ZNF805, USP27X, TEFM, WDR76, CELP, HBZ, SMIM15, IGHEP2, RP11-524L6.2, RP11-473P24.2, EEF1A1P14, MAPK9, C14orf132, RAD51L3-RFFL, SACK1F, PRSS55, RPL17,
ELP3, PRRG2, NUP50, ZNF106, NOX4, AREL1, HEATR1, TGS1, AP000275.65, NLGN1, MATCAP2, SNW1, PRSS2, FBXW2, BRAP, SPON1, PUS7, SPPL2A, SDAD1, ZNF778, RAD1, AGPAT5, TOM1L1, FCGBP, CHM,
MED23, NPAS4, DDX50, UNC79, AL590762.11, ITGB1BP2, YY1, SEPTIN14P12, ATG12, PHAX, CTD-3092A11.1, KLHDC10, NDUFA5, PSME3IP1, TASL, LGALS2, TMSB4XP4, GPN3, RP11-302B13.1, CH17-125A10.1, RP11-20I23.1, TMEM255A, ENPP7P12, CTD-2006C1.13, MAP2K4
